Organism: Homo sapiens
Source: Harmonizome dataset GeneRIF Biological Term Annotations
Set type: biological term
Association: gene-biological term associations from literature-supported statements describing functions of genes
Measurement: association by literature curation

Genes (8):
SRI, SLC4A1, AQP1, ANXA7, SLC2A1, STOM, STOML2, STOML1

Set: stomatin
